Organism: Homo sapiens
Source: TransmiR v3, ChIP-seq

Level 1: binding at a predicted promoter (1):
hsa-mir-12136

Level 2: binding at a promoter supported by high-throughput data (1):
- hsa-mir-4485

Transcription factor: SUV39H1 (SUV39H1 histone lysine methyltransferase)
